Organism: Mus musculus
Source: miEAA, GO Annotations indirect mature

microRNAs (33):
- mmu-miR-5127
- mmu-miR-1195
- mmu-miR-466p-3p
- mmu-miR-324-3p
- mmu-miR-1896
- mmu-miR-466c-3p
- mmu-miR-467g
- mmu-miR-297b-3p
- mmu-miR-1946a
- mmu-miR-466f-3p
- mmu-miR-150-5p
- mmu-miR-467a-5p
- mmu-miR-292a-3p
- mmu-miR-212-5p
- mmu-miR-5125
- mmu-miR-466a-3p
- mmu-miR-9-5p
- mmu-miR-467f
- mmu-miR-301b-3p
- mmu-miR-3089-5p
- mmu-miR-466b-3p
- mmu-miR-1981-5p
- mmu-miR-3110-5p
- mmu-miR-466d-3p
- mmu-miR-1971
- mmu-miR-290a-3p
- mmu-miR-105
- mmu-miR-3087-3p
- mmu-miR-3470b
- mmu-miR-376c-3p
- mmu-miR-129-5p
- mmu-miR-466e-3p
- mmu-miR-1b-5p

microRNA set: 1-phosphatidylinositol-4-phosphate 3-kinase activity (GO:0035005)
